Organism: Xenopus tropicalis
Source: Alliance of Genome Resources disease annotations
Evidence codes: IEA electronic annotation

Associated genes (1):
- pdzd7 (PDZ domain containing 7): implicated via orthology, IEA based on PDZD7 (Hsa)

Disease: Usher syndrome type 2A
An Usher syndrome type 2 characterized by moderate to severe sensorineural hearing loss, mainly affecting perception of high frequency sounds and progressive retinitis pigmentosa that has material basis in homozygous or compound heterozygous mutation in the USH2A gene on chromosome 1q41.
Identifier: DOID:0110838
Synonyms: USH2A; Usher syndrome, type IIA
Parent terms: is a Usher syndrome type 2
